Factor: LEO1 (LEO1 component of Paf1/RNA polymerase II complex) (part 4 of 4)
Species: Homo sapiens
Database: GTRD 20.06
Method: at least one ChIP-seq meta-cluster of the factor in the promoter, -1000 to +100 bp from the transcription start site

Bound genes, continued:
ZNF782, ZNF787, ZNF789, ZNF79, ZNF790, ZNF800, ZNF804A, ZNF814, ZNF830, ZNF843, ZNF844, ZNF860, ZNF865, ZNF876P, ZNF91, ZNF93, ZNFX1, ZNHIT1, ZNHIT2, ZNHIT3, ZNRD2, ZNRF2, ZRANB3, ZSCAN16, ZSCAN18,
ZSCAN30, ZSCAN31, ZSCAN5A, ZSCAN5A-AS1, ZSWIM8, ZWILCH, ZXDC, ZYX, ZZEF1, ZZZ3
